Gene set: protein targeting to peroxisome (GO:0006625)
Species: Caenorhabditis elegans
Database: WormEnrichr library GO Biological Process AutoRIF Predicted zscore
Set type: genes predicted for the term from their co-expression with genes already linked to it

Genes (200):
gei-15, nfki-1, unc-108, cex-2, nac-3, vhp-1, rcan-1, glb-11, F44G4.6, lpin-1, nhr-1, DH11.5, saeg-1, Y55D5A.4, F22B7.9, idha-1, C18B2.4, bca-1, F32B5.6, faxc-2, F49E2.5, kcc-2, dlc-2, R08F11.1, T12A7.2,
nhr-34, pqm-1, nssp-2, clp-4, let-23, alh-4, vha-14, nhr-45, T20B3.1, C07A9.9, pde-4, fbp-1, R04B5.5, gpcp-1, C38C3.4, egl-8, gad-3, unc-49, T04C12.11, nhx-4, ZC190.4, ncr-1, T12B3.3, C34B4.2, crh-1,
frm-1, kynu-1, C10C6.7, tax-6, sma-3, elt-3, flp-16, H01G02.3, ndnf-1, nit-1, pes-4, ctl-2, ras-1, alh-12, slc-25A10, C27D8.3, F44A2.7, Y54G2A.11, F38B2.4, dgat-2, unc-96, nhr-130, pde-3, ZK470.2, F40A3.1,
txt-13, gst-42, dhrs-4, swt-1, kin-2, Y43E12A.2, npr-5, cnb-1, tps-1, unc-103, ell-1, mdt-15, pbo-5, T01E8.1, prx-3, aat-5, F13E9.13, acds-10, sri-18, R102.6, ZK1058.9, Y105C5B.9, dmd-7, kin-1, fbxl-1,
F39G3.5, gpd-2, nlt-1, ptr-12, F28C1.3, gyg-1, D2021.4, C49A1.10, cah-4, nkb-3, T23F4.2, F22E12.1, ifbp-1, nhr-19, Y66D12A.24, daf-5, nhr-97, F40A3.6, T10B10.4, prx-13, nhr-14, unk-1, tps-2, dif-1, sma-10,
unc-43, ist-1, F32B5.7, Y57A10A.14, gstk-2, ric-7, nssp-66, dlk-1, slrp-1, dhs-28, lgc-1, F46G10.2, F47B8.2, cdr-6, clh-1, M163.1, C29F7.2, prk-1, hlh-11, vpat-1, camt-1, ttc-36, ceh-18, R11F4.1, vha-13,
ech-8, snf-3, rga-6, sem-4, sup-1, Y44A6D.3, unc-94, F21D12.3, zip-12, cal-2, har-1, pmpl-1, ras-2, ZC412.3, pqn-62, Y55F3BR.6, arrd-17, T07F12.4, F55H12.2, nhr-105, aakg-4, pkc-1, hlh-30, tom-1, ppm-2,
gob-1, Y62H9A.15, nhr-5, mef-2, mak-1, ZK632.9, sek-1, acy-4, pitp-1, mmad-1, txt-19, ndrr-2, hif-1, sulp-8, klu-1, nhr-88, ckk-1, tpa-1, glo-1, mfb-1, T13H5.1, Y48G9A.9, C01C4.3, dve-1, maa-1
